Compound: PD133312
Species: Homo sapiens
Database: Probes & Drugs

Targets (5):
- HTR2A (5-hydroxytryptamine receptor 2A): cellular pActivity 7.25
- DRD3 (dopamine receptor D3): cellular pActivity 8.26
- DRD1 (dopamine receptor D1): cellular pActivity 6.75
- DRD4 (dopamine receptor D4): cellular pActivity 7.05
- DRD2 (dopamine receptor D2): cellular pActivity 7.66
